# matrix side of mitochondrial inner membrane

Organism: Macaca mulatta
Source: Gene Ontology annotations
Aspect: cellular component
Evidence codes: IEA electronic annotation

The leaflet of a mitochondrial inner membrane that faces the matrix, including any protein embedded in, attached to, or peripherally associated with it.

Genes annotated directly (3):
- DNAJC19 (DnaJ heat shock protein family (Hsp40) member C19): located in, IEA
- NDUFAF5 (NADH:ubiquinone oxidoreductase complex assembly factor 5): located in, IEA
- NOA1 (nitric oxide associated 1): colocalizes with, IEA

Identifier: GO:0099617
Parent terms: is a lumenal side of membrane; part of mitochondrial inner membrane
